Curated Gene Ontology annotations of one organism
Evidence codes: EXP inferred from experiment; IDA direct assay; IPI physical interaction; ISS sequence or structural similarity; NAS non-traceable author statement; TAS traceable author statement

cytoplasm (cellular component, GO:0005737)
- tdh (L-threonine 3-dehydrogenase): located in, ISS
- SPO1436 (L-carnitine dehydrogenase/betainyl-CoA thioesterase): located in, ISS

membrane (cellular component, GO:0016020)
- SPO0574 (ABC transporter, transmembrane ATP-binding protein, putative): located in, TAS PMID:15602564

outer membrane-bounded periplasmic space (cellular component, GO:0030288)
- SPO2534 (Leucine-binding protein domain-containing protein): located in, TAS PMID:15602564
- SPO3039 (Solute-binding protein family 3/N-terminal domain-containing protein): located in, TAS PMID:15602564
- dctP (Solute-binding protein SPO1773): located in, TAS PMID:15602564
- SPO1516 (Amino acid ABC transporter, periplasmic substrate-binding protein, putative): located in, TAS PMID:15602564
- SPO1788 (Thiamine pyrimidine synthase): located in, TAS PMID:15602564
- SPO1710 (Branched-chain amino acid ABC transporter, periplasmic substrate-binding protein): located in, TAS PMID:15602564
- SPO0050 (SsuA/THI5-like domain-containing protein): located in, TAS PMID:15602564
- SPO1021 (Leucine-binding protein domain-containing protein): located in, TAS PMID:15602564

periplasmic space (cellular component, GO:0042597)
- uehA (Ectoine/5-hydroxyectoine-binding periplasmic protein UehA): located in, EXP PMID:19362561
- dctP: located in, ISS

pyruvate dehydrogenase complex (cellular component, GO:0045254)
- SPO2222 (Dihydrolipoyl dehydrogenase): part of, TAS PMID:15602564

C4-dicarboxylate transport (biological process, GO:0015740)
- SPO0737 (TRAP transporter small permease protein): involved in, TAS PMID:15602564
- SPO1814 (TRAP dicarboxylate transporter, DctP subunit, putative): involved in, TAS PMID:15602564
- SPOA0280 (TRAP dicarboxylate transporter, DctP subunit, putative): involved in, TAS PMID:15602564
- SPO2433 (TRAP dicarboxylate transporter, DctP subunit, putative): involved in, TAS PMID:15602564
- dctP: involved in, TAS PMID:15602564
- SPO1465 (TRAP dicarboxylate transporter, DctP subunit, putative): involved in, NAS PMID:15602564
- iseK (Isethionate TRAP transporter): involved in, TAS PMID:15602564
- SPOA0162 (TRAP transport system periplasmic solute binding protein): involved in, TAS PMID:15602564
- SPOA0335 (TRAP dicarboxylate family transporter, DctP subunit): involved in, TAS PMID:15602564

amino acid transport (biological process, GO:0006865)
- SPO3039: involved in, TAS PMID:15602564
- SPO1516: involved in, TAS PMID:15602564

branched-chain amino acid transport (biological process, GO:0015803)
- SPO3295 (ABC transporter domain-containing protein): involved in, TAS PMID:15602564
- SPO2534: involved in, TAS PMID:15602564
- SPO3290 (ABC transporter domain-containing protein): involved in, TAS PMID:15602564
- SPO3291 (Leucine-binding protein domain-containing protein): involved in, TAS PMID:15602564
- SPO1848 (ABC transporter domain-containing protein): involved in, TAS PMID:15602564
- SPO1938 (ABC transporter domain-containing protein): involved in, TAS PMID:15602564
- SPO1707 (ABC transporter domain-containing protein): involved in, TAS PMID:15602564
- SPO1710: involved in, TAS PMID:15602564
- SPO1021: involved in, TAS PMID:15602564
- SPO1846 (Leucine-binding protein domain-containing protein): involved in, TAS PMID:15602564

carbohydrate transport (biological process, GO:0008643)
- SPO1821 (ABC transmembrane type-1 domain-containing protein): involved in, TAS PMID:15602564
- SPOA0255 (ABC transporter domain-containing protein): involved in, TAS PMID:15602564

dipeptide transport (biological process, GO:0042938)
- SPO3049 (Solute-binding protein family 5 domain-containing protein): involved in, TAS PMID:15602564

establishment of integrated proviral latency (biological process, GO:0075713)
- SPOA0087 (Site-specific recombinase, phage integrase family): involved in, TAS PMID:15602564

glycerol metabolic process (biological process, GO:0006071)
- glpK (Glycerol kinase): involved in, ISS

oligopeptide transport (biological process, GO:0006857)
- yejE (ABC transmembrane type-1 domain-containing protein): involved in, TAS PMID:15602564
- yejF (ABC transporter domain-containing protein): involved in, TAS PMID:15602564
- SPO1659 (Solute-binding protein family 5 domain-containing protein): involved in, TAS PMID:15602564
- SPO1657 (ABC transmembrane type-1 domain-containing protein): involved in, TAS PMID:15602564
- yejB (ABC transmembrane type-1 domain-containing protein): involved in, TAS PMID:15602564
- SPO1646 (ABC transmembrane type-1 domain-containing protein): involved in, TAS PMID:15602564

polyamine transport (biological process, GO:0015846)
- SPO2699 (ABC transmembrane type-1 domain-containing protein): involved in, TAS PMID:15602564
- SPO2700 (ABC transmembrane type-1 domain-containing protein): involved in, TAS PMID:15602564
- SPO2701 (Opine/polyamine ABC transporter, periplasmic substrate-binding protein): involved in, TAS PMID:15602564

protein hexamerization (biological process, GO:0034214)
- dmdD (Methylthioacryloyl-CoA hydratase): involved in, IDA PMID:23704947

putrescine transport (biological process, GO:0015847)
- SPO2009 (ABC transmembrane type-1 domain-containing protein): involved in, TAS PMID:15602564

pyruvate decarboxylation to acetyl-CoA (biological process, GO:0006086)
- SPO2222: involved in, TAS PMID:15602564

spermidine transport (biological process, GO:0015848)
- SPO2009: involved in, TAS PMID:15602564

sulfur amino acid catabolic process (biological process, GO:0000098)
- cuyA (L-cysteate sulfo-lyase): involved in, IDA PMID:16302849

4-hydroxyproline epimerase activity (molecular function, GO:0047580)
- SPOA0266 (4-hydroxyproline 2-epimerase): enables, EXP PMID:24980702

ABC-type amino acid transporter activity (molecular function, GO:0015424)
- SPO0822 (ABC transporter domain-containing protein): enables, TAS PMID:15602564
- SPO1707: enables, TAS PMID:15602564
- SPO1516: enables, TAS PMID:15602564

ABC-type oligopeptide transporter activity (molecular function, GO:0015421)
- yejF: enables, TAS PMID:15602564
- SPO1213 (ABC transporter domain-containing protein): enables, TAS PMID:15602564

ATP binding (molecular function, GO:0005524)
- SPO0574: enables, TAS PMID:15602564

ATPase-coupled transmembrane transporter activity (molecular function, GO:0042626)
- SPO1552 (Leucine-binding protein domain-containing protein): enables, TAS PMID:15602564
- SPO3292 (Branched-chain amino acid ABC transporter, permease protein): enables, TAS PMID:15602564
- SPO1850 (Branched-chain amino acid ABC transporter, permease protein): enables, TAS PMID:15602564
- SPO3039: enables, TAS PMID:15602564
- SPO3291: enables, TAS PMID:15602564
- SPO0824 (Branched-chain amino acid ABC transporter, permease protein): enables, TAS PMID:15602564
- SPO1788: enables, TAS PMID:15602564
- SPO1710: enables, TAS PMID:15602564
- SPO0050: enables, TAS PMID:15602564
- SPO3294 (Branched-chain amino acid ABC transporter, permease protein): enables, TAS PMID:15602564
- SPO2701: enables, TAS PMID:15602564

C4-dicarboxylate transmembrane transporter activity (molecular function, GO:0015556)
- SPO0737: enables, TAS PMID:15602564
- SPO1814: enables, TAS PMID:15602564
- SPOA0280: enables, TAS PMID:15602564
- SPO2433: enables, TAS PMID:15602564
- SPO1465: enables, NAS PMID:15602564
- iseK: enables, TAS PMID:15602564
- SPOA0162: enables, TAS PMID:15602564
- SPOA0335: enables, TAS PMID:15602564

L-cysteate sulfo-lyase activity (molecular function, GO:0034011)
- cuyA: enables, IDA PMID:16302849

L-threonine 3-dehydrogenase activity (molecular function, GO:0008743)
- tdh: enables, ISS

L-tryptophan 2,3-dioxygenase activity (molecular function, GO:0004833)
- kynA (Tryptophan 2,3-dioxygenase): enables, ISS

acid-thiol ligase activity (molecular function, GO:0016878)
- dmdB (3-methylmercaptopropionyl-CoA ligase): enables, IDA PMID:21562561; enables, IDA PMID:24443527

amino acid binding (molecular function, GO:0016597)
- SPO2534: enables, TAS PMID:15602564
- SPO3039: enables, TAS PMID:15602564
- SPO3291: enables, TAS PMID:15602564
- SPO1710: enables, TAS PMID:15602564
- SPO1939 (Leucine-binding protein domain-containing protein): enables, TAS PMID:15602564
- SPO1021: enables, TAS PMID:15602564

branched-chain amino acid transmembrane transporter activity (molecular function, GO:0015658)
- SPO3295: enables, TAS PMID:15602564
- SPO2534: enables, TAS PMID:15602564
- SPO3290: enables, TAS PMID:15602564
- SPO3291: enables, TAS PMID:15602564
- SPO1848: enables, TAS PMID:15602564
- SPO1938: enables, TAS PMID:15602564
- SPO1021: enables, TAS PMID:15602564
- SPO1846: enables, TAS PMID:15602564

carbohydrate:proton symporter activity (molecular function, GO:0005351)
- SPO1821: enables, TAS PMID:15602564
- SPOA0255: enables, TAS PMID:15602564

carnitine 3-dehydrogenase activity (molecular function, GO:0047728)
- SPO1436: enables, ISS

dimethylpropiothetin dethiomethylase activity (molecular function, GO:0047869)
- dddQ (Dimethylsulfoniopropionate lyase DddQ): enables, ISS
- dddW (Dimethylsulfoniopropionate lyase DddW): enables, IDA PMID:21677693; enables, EXP PMID:25993446

dipeptide transmembrane transporter activity (molecular function, GO:0071916)
- SPO3049: enables, TAS PMID:15602564

flavin adenine dinucleotide binding (molecular function, GO:0050660)
- dmdC (3-methylmercaptopropionyl-CoA dehydrogenase): enables, IDA PMID:21562561

glycerol kinase activity (molecular function, GO:0004370)
- glpK: enables, ISS

heme binding (molecular function, GO:0020037)
- kynA: enables, ISS

homoserine O-acetyltransferase activity (molecular function, GO:0004414)
- metAA (Homoserine O-acetyltransferase): enables, EXP PMID:28581482

hydro-lyase activity (molecular function, GO:0016836)
- dmdD: enables, IDA PMID:21562561; enables, IDA PMID:23704947

identical protein binding (molecular function, GO:0042802)
- SPO0030 (Ion transport domain-containing protein): enables, IPI with UniProtKB:F7IVA8 PMID:21746903

methanethiol oxidase activity (molecular function, GO:0018549)
- mtoX (Methanethiol oxidase): enables, EXP PMID:29064480

methyltransferase activity (molecular function, GO:0008168)
- dmdA (Dimethylsulfoniopropionate demethylase DmdA): enables, IDA PMID:21562561

oligopeptide transmembrane transporter activity (molecular function, GO:0035673)
- yejE: enables, TAS PMID:15602564
- SPO1659: enables, TAS PMID:15602564
- SPO1657: enables, TAS PMID:15602564
- yejB: enables, TAS PMID:15602564
- SPO1646: enables, TAS PMID:15602564

oxidoreductase activity, acting on the CH-CH group of donors, with a flavin as acceptor (molecular function, GO:0052890)
- dmdC: enables, IDA PMID:21562561

polyamine binding (molecular function, GO:0019808)
- SPO2701: enables, TAS PMID:15602564

polyamine transmembrane transporter activity (molecular function, GO:0015203)
- SPO2699: enables, TAS PMID:15602564
- SPO2700: enables, TAS PMID:15602564

polyphosphate kinase activity (molecular function, GO:0008976)
- ppk2 (NDP-polyphosphate phosphotransferase 2): enables, EXP PMID:24930102
- SPO0224 (NDP-polyphosphate phosphotransferase 1): enables, EXP PMID:24930102
- SPO1727 (NDP-polyphosphate phosphotransferase 3): enables, EXP PMID:24930102

propionyl-CoA carboxylase activity (molecular function, GO:0004658)
- pccA (Propionyl-CoA carboxylase alpha chain): enables, EXP PMID:20725044

protein binding (molecular function, GO:0005515)
- pccB (Propionyl-CoA carboxylase beta chain): enables, IPI with UniProtKB:Q5LUF3 PMID:20725044
- pccA: enables, IPI with UniProtKB:Q168G2 PMID:20725044; enables, IPI with UniProtKB:Q5LUG0 PMID:20725044

pyridoxal phosphate binding (molecular function, GO:0030170)
- cuyA: enables, IDA PMID:16302849

trimethylamine monooxygenase activity (molecular function, GO:0034899)
- tmm (Trimethylamine monooxygenase): enables, EXP PMID:22006322

trimethylamine-oxide aldolase activity (molecular function, GO:0050352)
- tdm (Trimethylamine-oxide aldolase): enables, EXP PMID:24550299

Organism: Ruegeria pomeroyi DSS-3
